BHQ
Homo sapiens, Probes & Drugs

Targets (10):
- ATP2A3 (ATPase sarcoplasmic/endoplasmic reticulum Ca2+ transporting 3): cellular pActivity 5.7
- MAPT (microtubule associated protein tau): biochemical pActivity 4.8
- LEF: biochemical pActivity 4.6
- ALOX15 (arachidonate 15-lipoxygenase): biochemical pActivity 6.0
- ALDH1A1 (aldehyde dehydrogenase 1 family member A1): biochemical pActivity 4.4
- CYP1A2 (cytochrome P450 family 1 subfamily A member 2): biochemical pActivity 5.0
- ATP2A2 (ATPase sarcoplasmic/endoplasmic reticulum Ca2+ transporting 2): cellular pActivity 5.7
- FBXO3 (F-box protein 3): biochemical pActivity 5.35
- KDM4E (lysine demethylase 4E): biochemical pActivity 5.55
- ATP2A1 (ATPase sarcoplasmic/endoplasmic reticulum Ca2+ transporting 1): cellular pActivity 5.7
